# cAMP-dependent protein kinase inhibitor activity

Organism: Xenopus laevis
Source: Gene Ontology annotations
Aspect: molecular function
Evidence codes: IEA electronic annotation

Binds to and stops, prevents or reduces the activity of a cAMP-dependent protein kinase.

Genes annotated directly: enables, IEA (4):
pkig.L, pkib.L, pkig.S, pkia.S

Identifier: GO:0004862
Parent terms: is a cAMP-dependent protein kinase regulator activity; is a protein serine/threonine kinase inhibitor activity
